Organism: Caenorhabditis elegans
Source: Alliance of Genome Resources disease annotations
Evidence codes: IEA electronic annotation

Associated genes (1):
- ung-1 (Uracil-DNA glycosylase): implicated via orthology, IEA based on UNG (Hsa)

Disease: immunodeficiency with hyper IgM type 5
A hyper IgM syndrome that is characterized by normal or increased serum IgM concentrations associated with low or absent serum IgG, IgA, and IgE concentrations, indicating a defect in the class-switch recombination (CSR) process that has material basis in homozygous or compound heterozygous mutation in the UNG gene on chromosome 12q23-q24.1.
Identifier: DOID:0060759
Synonyms: HIGM5; HIGM5 syndrome; hyper IgM immunodeficiency syndrome type 5; hyper-IgM syndrome 5; hyper-IgM syndrome due to UNG deficiency; hyper-IgM syndrome due to uracil N-glycosylase
Parent terms: is a autosomal recessive disease; is a hyper IgM syndrome; is a Hypergammaglobulinemia
